Organism: Xenopus laevis
Source: Gene Ontology annotations
Aspect: molecular function
Evidence codes: IEA electronic annotation

Genes annotated directly (2):
- slc25a36.L: enables, IEA
- slc25a36.S: enables, IEA

GO term: pyrimidine nucleotide transmembrane transporter activity
Enables the transfer of a pyrimidine nucleotide, any compound consisting of a pyrimidine nucleoside esterified with (ortho)phosphate, from one side of a membrane to the other.
Identifier: GO:0015218
Parent terms: is a nucleotide transmembrane transporter activity
